guanosine phosphorylase activity (GO:0047975)
Homo sapiens, miEAA, GO Annotations indirect mature

microRNAs (7):
hsa-miR-3148, hsa-miR-3153, hsa-miR-324-5p, hsa-miR-4668-5p, hsa-miR-5003-3p, hsa-miR-6733-5p, hsa-miR-6739-5p
